Organism: Homo sapiens
Source: Harmonizome dataset Sanger Dependency Map Cancer Cell Line Proteomics
Set type: cell line
Association: gene-cell line associations by differential expression of genes across cell lines
Measurement: protein expression by mass spectrometry

Higher abundance (100):
ABCD1, AEBP2, ALMS1, B2M, BEX4, BRAT1, BRINP1, CD109, CDON, CELSR1, CEP131, CHD2, COL17A1, COX7C, CPSF7, CSNK1A1, DBR1, DLG1, DNAAF10, DST, DUSP11, ELOVL1, EMG1, EXO1, F3,
FKBP8, FOSL1, GAR1, GFM2, GM2A, HACD3, HMOX2, HNRNPA3, HOOK3, IGFBP3, ITGA6, KDM2A, KIAA1217, KRT1, KRT10, KRT15, KRT17, KRT2, KRT5, KRT6B, KRT77, KRT9, LAMA3, LAMB3, LAMC2,
LMNB2, LOC105378547, LOXL4, MALSU1, MARK2, MED22, MGAT1, MRI1, MTR, MYO1B, MYO3B, NDUFA3, NEFL, NUP153, NVL, OAT, OTUB1, P3H2, PLEKHG3, PML, PTBP1, RAB15, RAB21, RAB39A, RBM19,
RPP14, SART1, SCPEP1, SEC61G, SF3B2, SLC25A20, SNRPB2, SNRPD1, SNRPD3, SP100, SRGAP2, SRSF4, SUN2, TBCE, THRAP3, TMOD1, TMTC3, TXN2, TXNIP, U2SURP, USP24, XPO7, ZBTB7A, ZC3H14, ZC3H18

Lower abundance (99):
- GTF2E1 (general transcription factor IIE subunit 1)
- DPH2 (diphthamide biosynthesis 2)
- ARHGEF39 (Rho guanine nucleotide exchange factor 39)
- SEMA7A (semaphorin 7A (JohnMiltonHagen blood group))
- UBXN1 (UBX domain protein 1)
- NUB1 (negative regulator of ubiquitin like proteins 1)
- UBE2H (ubiquitin conjugating enzyme E2 H)
- DCUN1D5 (defective in cullin neddylation 1 domain containing 5)
- PDCD2L (programmed cell death 2 like)
- IDE (insulin degrading enzyme)
- COPB1 (coat protein complex I subunit beta 1)
- H6PD (hexose-6-phosphate dehydrogenase/glucose 1-dehydrogenase)
- PPP1CB (protein phosphatase 1 catalytic subunit beta)
- POLR3D (RNA polymerase III subunit D)
- IL16 (interleukin 16)
- PDCL3 (phosducin like 3)
- FKBP1A (FKBP prolyl isomerase 1A)
- ARL2 (ARF like GTPase 2)
- GBP2 (guanylate binding protein 2)
- CEL (carboxyl ester lipase)
- ADSL (adenylosuccinate lyase)
- TTC5 (tetratricopeptide repeat domain 5)
- GFPT1 (glutamine--fructose-6-phosphate transaminase 1)
- ERC1 (ELKS/RAB6-interacting/CAST family member 1)
- AASDHPPT (aminoadipate-semialdehyde dehydrogenase-phosphopantetheinyl transferase)
- RAD18 (RAD18 E3 ubiquitin protein ligase)
- GINS1 (GINS complex subunit 1)
- TUBAL3 (tubulin alpha like 3)
- ANKLE1 (ankyrin repeat and LEM domain containing 1)
- SIKE1 (suppressor of IKBKE 1)
- HSD17B11 (hydroxysteroid 17-beta dehydrogenase 11)
- CCDC6 (coiled-coil domain containing 6)
- SLBP (stem-loop histone mRNA binding protein)
- FLYWCH2 (FLYWCH family member 2)
- PNPO (pyridoxamine 5'-phosphate oxidase)
- BIRC6 (baculoviral IAP repeat containing 6)
- GPRIN1 (G protein regulated inducer of neurite outgrowth 1)
- ALDH5A1 (aldehyde dehydrogenase 5 family member A1)
- IMPA1 (inositol monophosphatase 1)
- PAFAH1B2 (platelet activating factor acetylhydrolase 1b catalytic subunit 2)
- TSLIG2 (tRNA splicing ligase complex subunit 2)
- TRAPPC3 (trafficking protein particle complex subunit 3)
- CD276 (CD276 molecule)
- PRPSAP1 (phosphoribosyl pyrophosphate synthetase associated protein 1)
- DNAJC2 (DnaJ heat shock protein family (Hsp40) member C2)
- OTUD4 (OTU deubiquitinase 4)
- DBI (diazepam binding inhibitor, acyl-CoA binding protein)
- PDE12 (phosphodiesterase 12)
- CCNB2 (cyclin B2)
- UPF3B (UPF3B regulator of nonsense mediated mRNA decay)
- RAB3B (RAB3B, member RAS oncogene family)
- NME4 (NME/NM23 nucleoside diphosphate kinase 4)
- MIER1 (MIER1 transcriptional regulator)
- AMPD2 (adenosine monophosphate deaminase 2)
- UNC119B (unc-119 lipid binding chaperone B)
- TDP1 (tyrosyl-DNA phosphodiesterase 1)
- TRAF2 (TNF receptor associated factor 2)
- TNPO3 (transportin 3)
- EIF4ENIF1 (eukaryotic translation initiation factor 4E nuclear import factor 1)
- LTA4H (leukotriene A4 hydrolase)
- PRDX6 (peroxiredoxin 6)
- C2CD2L (C2CD2 like)
- MAN1A1 (mannosidase alpha class 1A member 1)
- TXLNG (taxilin gamma)
- COA7 (cytochrome c oxidase assembly factor 7)
- UBE2V2 (ubiquitin conjugating enzyme E2 V2)
- NLRX1 (NLR family member X1)
- NDC80 (NDC80 kinetochore complex component)
- CUL5 (cullin 5)
- GSK3A (glycogen synthase kinase 3 alpha)
- BANP (BTG3 associated nuclear protein)
- IFT27 (intraflagellar transport 27)
- PPM1H (protein phosphatase, Mg2+/Mn2+ dependent 1H)
- HPF1 (histone PARylation factor 1)
- C1orf122 (chromosome 1 open reading frame 122)
- UBP1 (upstream binding protein 1)
- TXNRD1 (thioredoxin reductase 1)
- DNM3 (dynamin 3)
- GOT1 (glutamic-oxaloacetic transaminase 1)
- TTF2 (transcription termination factor 2)
- INPPL1 (inositol polyphosphate phosphatase like 1)
- BRD8 (bromodomain containing 8)
- DUS1L (dihydrouridine synthase 1 like)
- ME2 (malic enzyme 2)
- FGFRL1 (fibroblast growth factor receptor like 1)
- SAAL1 (serum amyloid A like 1)
- NOTCH2 (notch receptor 2)
- SLC25A40 (solute carrier family 25 member 40)
- INIP (INTS3 and NABP interacting protein)
- DERA (deoxyribose-phosphate aldolase)
- MADD (MAP kinase activating death domain)
- CARHSP1 (calcium regulated heat stable protein 1)
- TMEM63A (transmembrane protein 63A)
- TRAPPC5 (trafficking protein particle complex subunit 5)
- AVEN (apoptosis and caspase activation inhibitor)
- PHACTR4 (phosphatase and actin regulator 4)
- DDAH2 (DDAH family member 2, ADMA-independent)
- BCOR (BCL6 corepressor)
- IL18R1 (interleukin 18 receptor 1)

Set: SW954
cell line derived from Other Solid Cancers Tumour (Cell Model Passports, SIDM01157)
Link: https://cellmodelpassports.sanger.ac.uk/passports/SIDM01157
